Organism: Homo sapiens
Source: Harmonizome dataset HMDB Metabolites of Enzymes
Set type: metabolite
Association: protein-metabolite associations by manual literature curation
Measurement: association by literature curation

Genes (34):
APOA1, APOA4, APOA5, APOB, APOC3, APOE, CD36, CEL, CES1, CETP, CPT1A, CPT1B, CPT2, DGAT1, DGAT2, LIPA, LIPC, LIPE, LIPF, LIPG, LPL, MGLL, MOGAT1, MOGAT2, MOGAT3,
MTTP, P4HB, PLB1, PNLIP, PNLIPRP1, PNLIPRP2, PNPLA3, PNPLA4, SLC27A1

Gene set: TG(18:1(9Z)/22:5(7Z,10Z,13Z,16Z,19Z)/20:3n6)
Link: http://www.hmdb.ca/metabolites/HMDB50249
